anterior crossvein
Drosophila melanogaster, Alliance of Genome Resources curated wild-type expression

Crossvein that connects the wing vein L3 and wing vein L4.

Identifier: FBbt:00004767
Synonyms: ACV; radial-medial cross-vein
Parent terms: is a crossvein
Child terms with annotated genes: campaniform sensillum of anterior crossvein (3)

Genes expressed here (3):
- cv-2 (crossveinless 2): (pupal stage P6, RNA in situ) PMID:18539121
- Delta (delta): (pupal stage P6, immunohistochemistry) PMID:10952893
- wg (wingless): (pupal stage P6, RNA in situ) PMID:20376004

Further genes annotated to more specific terms (3):
neur, rho, sc
